Set: RBM5
Species: Homo sapiens
Database: Harmonizome dataset Pathway Commons Protein-Protein Interactions
Description: RNA binding motif protein 5. This gene is a candidate tumor suppressor gene which encodes a nuclear RNA binding protein that is a component of the spliceosome A complex. The encoded protein plays a role in the induction of cell cycle arrest and apoptosis through pre-mRNA splicing of multiple target genes including the tumor suppressor protein p53. This gene is located within the tumor suppressor region 3p21.3, and may play a role in the inhibition of tumor transformation and progression of several malignancies including lung cancer. [provided by RefSeq, Oct 2011] (NCBI Entrez Gene Database, 10181)
Link: http://www.ncbi.nlm.nih.gov/gene/10181
Set type: interacting protein
Association: protein-protein associations from low-throughput or high-throughput protein-protein interaction data
Measurement: association by data aggregation

Genes (34):
BCL2L1, C11orf58, CHERP, COPS5, DHX15, GAPDH, GCFC2, ILF3, LIG4, LRIF1, NAA38, NUDCD1, PAXBP1, POMP, PRPF19, PRPF8, RIF1, RNF2, SF3A1, SF3A2, SF3B1, SF3B2, SF3B3, SF3B4, SNRNP200,
SUMO2, SUZ12, TFIP11, U2AF2, U2SURP, UBC, WBP11, WDR77, ZDHHC17
